Gene set: Proximal Basal CL0000646
Species: Homo sapiens
Database: Enrichr library Azimuth Cell Types 2021
Set type: marker genes of a cell type
Resource: https://azimuth.hubmapconsortium.org/

Genes (10):
ADH7 CLCA2 CLCA4 KRT19 KRT5 PERP SERPINB13 SERPINB4 SUSD4 TSPAN8
